# AGGUGGC

Organism: Mus musculus
Source: miEAA, miRBase Seed family mature

microRNAs (1):
- mmu-miR-7037-5p
